Organism: Mus musculus
Source: Alliance of Genome Resources disease annotations
Evidence codes: IEA electronic annotation

Associated genes (1):
- Lmnb1 (lamin B1): implicated via orthology, IEA based on LMNB1 (Hsa)

Disease: autosomal dominant primary microcephaly 26
A primary microcephaly that is characterized by progressive microcephaly beginning at birth and associated with global developmental delay with variably impaired intellectual development and that has material basis in heterozygous mutation in the LMNB1 gene on chromosome 5q23.
Identifier: DOID:0051037
Synonyms: LMNB1-RELATED PRIMARY MICROCEPHALY; MCPH26; MICROCEPHALY 26, PRIMARY, AUTOSOMAL DOMINANT; primary autosomal dominant microcephaly 26
Parent terms: is a autosomal dominant primary microcephaly
